# RP11-190D6.2 (WWOX antisense RNA 1)

Organism: Homo sapiens
Source: LncTarD

Positively regulated targets (1):
- WWOX (WW domain containing oxidoreductase): Epithelial ovarian cancer, cell metastasis(-); PMID 28280357
